# negative regulation of activin receptor signaling pathway

Organism: Sus scrofa
Source: Gene Ontology annotations
Aspect: biological process
Evidence codes: IBA biological aspect of ancestor; IEA electronic annotation

Any process that stops, prevents, or reduces the frequency, rate or extent of the activity of any activin receptor signaling pathway.

Genes annotated directly (1):
- FST (follistatin): involved in, IBA

Genes annotated directly: involved in, IEA (7):
- INHBA (inhibin subunit beta A)
- INHA (inhibin subunit alpha)
- FSTL3 (follistatin like 3)
- SMAD7 (SMAD family member 7)
- SKI (SKI proto-oncogene)
- SMAD6 (SMAD family member 6)
- CER1 (cerberus 1, DAN family BMP antagonist)

Further genes annotated to more specific terms (1):
- DACT2 (dishevelled binding antagonist of beta catenin 2)

Identifier: GO:0032926
Synonyms: down regulation of activin receptor signaling pathway; down-regulation of activin receptor signaling pathway; downregulation of activin receptor signaling pathway; negative regulation of activin receptor signalling pathway
Parent terms: is a regulation of activin receptor signaling pathway; is a negative regulation of transmembrane receptor protein serine/threonine kinase signaling pathway
Regulates: negatively regulates activin receptor signaling pathway
Child terms with annotated genes: negative regulation of nodal signaling pathway (2)
